GO term: dimethylarginine transmembrane transporter activity
Species: Rattus norvegicus
Database: Gene Ontology annotations
Description: Enables the transfer of dimethylarginine from one side of a membrane to the other.
Identifier: GO:7770027
Parent terms: is a transmembrane transporter activity
Aspect: molecular function
Evidence codes: IEA electronic annotation; ISO sequence orthology

Genes annotated directly (1):
- Slc25a45 (solute carrier family 25, member 45): enables, IEA; ISO
